# PMC7688486-NIHMS1600952-supplement-8.xlsx-DOWN-gene Name

Organism: Homo sapiens
Source: Enrichr library Rummagene signatures
Set type: gene sets mined from supplementary tables of open-access papers
Resource: https://rummagene.com/

Labelled down (822):
HCN4, NCAPH, MTHFD1L, SNRPF, STRIP2, TMEM74, H4C4, TCEAL9, SEMA4C, KPNA2, SLBP, AOC3, FCGR2C, H2AC8, TONSL, TRAF5, MELK, PCLAF, ITGAL, ATAD2, RHOV, CRABP2, POLD3, FCRL1, LRR1,
H4C11, COBLL1, FANCB, AURKA, FGFR3, ASPM, NCAPG, HPDL, CORO2B, RPP25, CCDC152, IQGAP3, H2AZ1, MASTL, MT1X, INHBE, RAMP1, CCNF, GDA, SMCO2, SMIM45, CCDC34, NEDD9, SPC25, ABLIM2,
CELSR1, H2AJ, SETBP1, HAUS4, STX11, SLC1A5, RACGAP1, PSAT1, TEDC2, KIF18B, HFE, BTNL9, HOXA7, CDC45, H3C13, STYK1, HELLS, FUS, PIM1, ZNF367, ACY3, SAPCD2, PM20D2, PTTG3P, ADM,
TTF2, PTTG1, ARHGAP19, MCM8, ORC1, ENDOU, RAD54L, SPDL1, SEMA5B, FCGR2A, MCM6, H4C16, H2AC21, ARFGEF3, ZIC5, CD247, APOBEC3F, RAD51C, OSBPL10, DHCR24, MNS1, KIF14, TIMM10, TERT, DRP2,
SLC8A1, USP1, RTKN2, NCAPG2, CYBRD1, SLC7A11, RAD51AP1, CDCA2, DDX39A, TNF, CTSL, POGLUT3, TTK, CDC25A, GPR161, H2BC18, IL13RA1, WDR62, SLC43A3, H4C3, ESCO2, H4C15, RPL39L, ITPRIPL1, SPRY4,
MZT1, SGO2, H4C9, CORO6, B4GALNT3, H1-2, SSPN, NIPAL1, CITED1, SGO1, CALHM6, ACAT2, DAB2IP, FANCA, MYBPC2, DTYMK, DEK, GPR19, AIM2, ESAM, CACYBP, ALOX5AP, BLM, FGR, TUBA1B,
POLA1, MCM5, B3GNT5, CARMIL1, ADORA1, FCRL3, SPAG5, PICK1, GPR35, TCF19, AMIGO2, IL22RA1, LAMC2, RASGEF1B, ASIC3, RAB27A, RMI1, CSE1L, NINJ1, EXO1, APOBEC3D, H3C15, ENPP1, WDHD1, GMNN,
SRGN, MGAT3, HNRNPR, CCL3L3, RAD51, MEGF11, CFAP45, E2F2, NUCKS1, SACK1G, ELOVL2, MSH2, DNMT1, NEK2, H2BC5, KCNQ5, PLK4, RAD18, PTTG2, UHRF1, HES1, CTSV, CDK2, H2AC12, ZNF836,
XRCC3, NDC80, DHFR2, SUSD3, NSD2, BUB1B, RHOU, CENPU, AK5, NUP62CL, ATAD5, H2AC4, TMEM121, HSPA1B, CDCA8, CHAC2, SASS6, H3C14, EPB41L2, TK1, MCM10, MAPK13, WDR76, CENPE, MAGOHB,
RCC1, SH3TC1, ADCY3, HMX2, CENPH, NEMP1, HMGN5, PDE4B, TRAIP, DMTN, DDAH1, TUBA4A, P2RX5, MDFIC, SERPINH1, LSP1, TOP2A, OIP5, ITGB5, KHDC1, FZD1, ASB10, CTNNAL1, H2AC19, CCL3,
C1S, RPGRIP1, EHHADH, TMEM106C, H2AC20, MCM4, RAD54B, CD22, LMNB2, ZNF841, DNAH10, HEG1, RFC5, AMZ1, PDK2, TMEM204, SH2D4A, CCNA2, FAAP24, SLC29A1, CD52, AFAP1, ZNF679, H4C5, ZNF267,
HASPIN, FGD4, ERCC6L, KANK2, RFC3, FAM111A, ATF3, SAE1, SMC1A, H2AC18, RMI2, SANBR, FSCN3, KIF20A, CD14, TMEM220, KNL1, RAB42, ANLN, NAPSA, HMGN2, PPIF, NCAPD3, TRIP13, CCNB1,
HNRNPA2B1, HMGB3, CKS2, MYH15, PTCH2, H1-5, SMC2, DMRT2, AK4P3, STEAP1B, CCL4L1, CHEK1, FADS1, MID1, PI4K2B, N4BP3, TENT5C, ARHGAP6, FCRL2, PTPN7, NTS, KIF22, CKLF, DTX3, NRM,
CLIC4, NLRP14, CMTM8, PARPBP, SDCBP2, ZNF880, NSUN7, YWHAH, PERP, RPA3, CCL18, PARM1, JADE2, H2BC11, LTB, HPGD, TICRR, RP1L1, NUDT15, ZGRF1, LNP1, TMPO, PLAAT3, NUDT1, TFDP3,
TACC3, PLK1, SNRPG, NUGGC, SPOCK2, HNRNPA3, CLSPN, ITGB2, TFDP1, ICOSLG, RBM47, PLS1, KHDC1L, GPRIN1, GNB4, HSPA2, TMIE, PSRC1, PDSS1, PLCG1, MMS22L, KNSTRN, CIT, PRRG4, TUBB2B,
GGH, CCL4L2, RFC4, SEL1L3, TMEM97, CKAP2L, AHNAK, HSPE1, DHFR, EMG1, FHL1, CLCN4, HMGB1, ITPR3, ACBD7, KIF4A, MCM3, CPNE5, SHISA4, COQ3, CXXC5, MESP1, ADAM19, MT2A, MYLK2,
KIF15, DONSON, ORC6, POLD1, FAM161A, TMCC3, NCAPD2, ZNF506, BTLA, SKA3, XBP1, SLCO4C1, ANP32E, GINS1, HS3ST1, CAV1, CEP55, ANP32B, CENPP, H2BC13, BIRC5, MRO, HPSE, PIGR, TIPIN,
TEDC1, SACK1D, DNA2, NEIL3, FKBP5, FCRL5, MYOM3, ZFP36L1, MCIDAS, RGS9, BRIP1, AGMAT, KIF23, DRAM1, BRCA1, DRC8, GNG4, APOE, CD200, AUNIP, ING2, DCLRE1B, FANCG, CDCA4, TRIM47,
FAM114A1, SNRPGP15, RRM1, SLC9A5, SYCE2, APOBEC3H, SPATA13, POLE2, NUSAP1, FRMPD3, POLQ, HSPA1A, COL7A1, TMCO4, CHAF1B, METTL4, H4C12, CDK1, SLC1A4, BAIAP2L1, HAUS8, APOBEC3B, PIF1, PKMYT1, GPN3,
TUBB2A, CKAP2, HJURP, SMS, TMEM52B, PLCH2, MAFA, ITGB3BP, SKA2, TLE2, ZWILCH, NASP, CENPV, TTC28, IL21R, RNASEH2A, TSPAN13, WDFY4, RECQL4, NEXN, ZWINT, NUCLEOLIN, ANXA6, ETV4, ZC3HAV1L,
SLC38A5, RUMY4, RUMY2, FANCI, CDC6, SH2B2, SLF1, CENPO, FLT3, LIN9, GALNT6, PRC1, NPR3, ZNF722, IGFBP4, STIL, CENPM, FN3K, PRPS2, KIF2C, LCAT, TRIM61, CDKN1A, SNRPB, CCNE1,
CDCA5, KIF11, EXO5, UBE2T, DNAJC9, POLH, AKAP5, MRPS6, E2F8, KCNN4, ENPP3, S100A10, SLC35D2, CCDC150, SPATS2L, LMNB1, PDGFRB, RUNX3, RBBP7, ROBO2, IL15RA, CCL3L1, VIPR1, NRGN, NFIB,
H3C2, CLCF1, CIDEB, SHISA3, ESPL1, SKA1, DEPDC1B, ZNF486, OXTR, CENPA, RXRA, TAGLN2, SLC12A7, KIF20B, RTN1, IL4R, HPRT1, POLA2, BUB1, SUZ12, AURKB, PEG10, ERFE, CENPF, TYMS,
PSMC3IP, GTSE1, DLG3, KMO, INPP1, SV2A, B4GALT2, DTL, UBE2C, ACOT7, NXPH4, C1R, NELL2, MOV10, PCYT1B, RFLNB, ZNF735, SPNS3, POC1A, LARGE2, TBC1D10C, RUMY1, RUMY3, ULK2, WNK2,
GINS4, CENPI, MCM2, CHAF1A, MND1, SHCBP1, CDCA7L, PXMP2, PGM5, TROAP, FABP5, DEPDC1, CDT1, SLC6A19, PHGDH, CABLES2, DDX12P, SLC6A9, SLCO4A1, SCG5, TRIM14, DDX11, CSPG4, FOXM1, CDC25C,
HROB, PAICS, CENPN, NAP1L5, ANK3, SP140L, E2F3, CENPL, CHRNA6, HMMR, CDC42BPB, CCDC167, DPF1, RANBP1, FAM81A, APBB2, BMP7, H4C14, CALML4, MET, DSN1, FFAR1, DDB2, RDM1, MKI67,
SLC16A9, RCBTB2, SP140, LIG1, GGCT, TNFRSF1B, EBP, CENPW, EME1, HMGA1, WEE1, EGR3, DDX11L8, SMAD6, FADS2, CCNE2, GINS3, GINS2, XRCC2, H2AC7, MTHFD1, H2BC26, NYNRIN, BRCA2, APOBEC3G,
CDCA3, PBK, PLEKHA2, CNTLN, MYBL2, PMAIP1, CPAP, PIEZO1, SNRPA, HAT1, ASAP2, CAV2, DMC1, NHSL1, GEN1, EZH2, KRTCAP3, KIRREL1, FCGR2B, CENPK, LBH, MPP7, CKS1B, SMARCA1, NUF2,
E2F1, FAS, CHAC1, MAD2L1, SCN4A, PSIP1, PCNA, RRM2, FABP5P3, TP63, HMGB2, KIF4B, H1-4, MCM7, HOXB7, CEP72, EGR2, POLE, NCAPH2, KLF2, TLCD3B, DYNLT2B, DARS2, ASF1B, CENPQ,
CHPT1, CARHSP1, H4C2, GPR83, BLVRA, DIAPH3, TULP2, CDC20, CCL4, CBR3, DBF4, ZNF365, TIMELESS, F13A1, MXD3, KCND1, KIFC1, FBXO5, LACTB2, MELTF, MIS18A, ARL6IP6, GAS6, DLGAP5, CPNE2,
AK4, ECT2, RAB13, AFMID, PHF19, FUT7, CCNB2, WNT3, POLR3K, GLRA3, EXOSC8, UBE2S, SMC4, NCR3, H1-3, KNTC1, INCENP, SLC5A3, KLHL14, MTFR2, DSCC1, COL1A1, PMFBP1, ALYREF, MEST,
DIPK1B, SUV39H2, H2AX, ALDH1L2, DDIAS, UNG, MYBL1, FBXO43, GJC1, CILP2, RAD21, H4C13, MSMP, BDKRB2, ST14, NDC1, SPC24, H4C8, JAKMIP3, SUV39H1, TPX2, ATP1A1, SLC45A3, CDC7, SNRPD1,
MTBP, AMN, KIF18A, TSPAN7, KLF10, E2F7, SLAMF1, RGS7, H4C1, FCGBP, FIGNL1, GAR1, REXO5, CHEK2, NET1, GPM6A, H4C6, ARHGAP11A, FEN1, ITGA3, GCNT2, STEAP1

Study: PMC7688486
